Quiescent neural stem cell, Brain
Mus musculus, CellMarker 2.0

Cell Ontology: CL:0000047
Papers: Single-Cell Transcriptomics and Fate Mapping of Ependymal Cells Reveals an Absence of Neural Stem Cell Function. Cell 2018 (PMID 29727663)
Tissue: Brain
Condition: normal

Marker genes (10):
- Aldoc (aldolase C, fructose-bisphosphate): single-cell sequencing (PMID 29727663)
- Atp1a2 (ATPase, Na+/K+ transporting, alpha 2 polypeptide): single-cell sequencing (PMID 29727663)
- Clu (clusterin): single-cell sequencing (PMID 29727663)
- Gja1 (gap junction protein, alpha 1): single-cell sequencing (PMID 29727663)
- Htra1 (HtrA serine peptidase 1): single-cell sequencing (PMID 29727663)
- Mfge8 (milk fat globule EGF and factor V/VIII domain containing): single-cell sequencing (PMID 29727663)
- Ntm (neurotrimin): single-cell sequencing (PMID 29727663)
- Ntsr2 (neurotensin receptor 2): single-cell sequencing (PMID 29727663)
- S100b (S100 protein, beta polypeptide, neural): single-cell sequencing (PMID 29727663)
- Sox9 (SRY (sex determining region Y)-box 9): single-cell sequencing (PMID 29727663)
